GO term: B cell receptor signaling pathway
Species: Canis lupus familiaris
Database: Gene Ontology annotations
Description: The series of molecular signals initiated by the cross-linking of an antigen receptor on a B cell.
Identifier: GO:0050853
Synonyms: B cell receptor signalling pathway; B lymphocyte receptor signaling pathway; B lymphocyte receptor signalling pathway; B-cell receptor signaling pathway; B-cell receptor signalling pathway; B-lymphocyte receptor signaling pathway
Parent terms: is a antigen receptor-mediated signaling pathway
Child terms with annotated genes: B cell receptor apoptotic signaling pathway (1)
Aspect: biological process
Evidence codes: IBA biological aspect of ancestor; IEA electronic annotation

Genes annotated directly (4):
- ITK (IL2 inducible T cell kinase): involved in, IBA
- CTLA4 (cytotoxic T-lymphocyte associated protein 4): involved in, IEA; IBA
- LCK (LCK proto-oncogene, Src family tyrosine kinase): involved in, IBA
- LIME1 (Lck interacting transmembrane adaptor 1): involved in, IEA; IBA

Genes annotated directly: involved in, IEA (10):
LAT2 BCL2 SOS1 PTPRC NFKBIZ NFKBIA PRKCB PLCG2 BLK NFATC2

Genes annotated directly: involved in, IBA; IEA (8):
- TEC (tec protein tyrosine kinase)
- CD79B (CD79b molecule)
- BTK (Bruton tyrosine kinase)
- SYK (spleen associated tyrosine kinase)
- SH2B2 (SH2B adaptor protein 2)
- NFAM1 (NFAT activating protein with ITAM motif 1)
- CD79A (CD79a molecule)
- CD19 (CD19 molecule)
